RESPONSE TO ANTI-DEPRESSANT TREATMENT IN MDD
Homo sapiens, Enrichr library GWAS Catalog 2025

Set type: genes mapped to variants associated with a trait
Resource: https://www.ebi.ac.uk/gwas

Genes (12):
- AGBL1 (AGBL carboxypeptidase 1)
- CHL1 (cell adhesion molecule L1 like)
- DMD (dystrophin)
- DTWD1 (DTW motif tRNA-uridine aminocarboxypropyltransferase 1)
- FOXD2 (forkhead box D2)
- LGALS2 (galectin 2)
- MAGI2 (membrane associated guanylate kinase, WW and PDZ domain containing 2)
- POU5F1B (POU class 5 homeobox 1B)
- SACM1L (SAC1 like phosphatidylinositide phosphatase)
- USP44 (ubiquitin specific peptidase 44)
- WDFY4 (WDFY family member 4)
- ZDHHC14 (zDHHC palmitoyltransferase 14)
